Organism: Gallus gallus
Source: Gene Ontology annotations
Aspect: biological process
Evidence codes: IEA electronic annotation; ISS sequence or structural similarity

Genes annotated directly (1):
- BVES (blood vessel epicardial substance): involved in, IEA; ISS

Genes annotated directly: involved in, IEA (4):
- PPIF (peptidylprolyl isomerase F)
- ABRAXAS2 (abraxas 2, BRISC complex subunit)
- CSF1R (colony stimulating factor 1 receptor)
- NPPC (natriuretic peptide C)

GO term: response to ischemia
Any process that results in a change in state or activity of an organism (in terms of movement, secretion, enzyme production, gene expression, etc.) as a result of a inadequate blood supply.
Identifier: GO:0002931
Parent terms: is a response to stress
